ZNF467 (zinc finger protein 467)
Homo sapiens, ChEA3, ARCHS4 co-expression library

Content: the 300 genes whose expression follows the factor's most closely across public RNA-seq samples

Co-expressed genes (300):
NFAM1, SPI1, CXCR1, CEACAM3, ZDHHC18, ABTB1, WAS, ARRB2, FAM157A, FPR1, MYO1F, RASGRP4, TNFRSF10C, LILRB3, CXCR2, ADGRG3, MMP25, SECTM1, CFP, NADK, LRRC25, VASP, GLT1D1, HCK, R3HDM4,
ICAM3, FMNL1, CSF3R, NCF1C, GPSM3, GMIP, FRAT1, IFITM2, EFHD2, DOK3, ADGRE3, FFAR2, ADAM8, SIGLEC5, NCF1, FPR2, ATG16L2, LILRA2, MSRB1, NCF1B, P2RY13, MBOAT7, FRAT2, RARA, SHKBP1,
PHOSPHO1, FGR, FCGR3B, HLA-C, NBEAL2, NCF4, CYTH4, ALOX5, MNDA, SIRPB1, NCF2, YPEL3, XPO6, SLC12A9, SIRPB2, ADGRE5, LILRA6, OSCAR, HLA-B, ARAP1, PROK2, ZBTB7B, SMAP2, DYSF, HRH2,
LSP1, GRK2, CORO1A, DPEP2, LILRA5, MOB3A, VNN2, FGD3, C5AR1, SBNO2, ZYX, ARHGAP27, S100A9, FLOT2, GNAI2, LRP10, LILRB2, PILRA, TCIRG1, PTAFR, SIGLEC14, RGS14, ABCA7, SIPA1, S1PR4,
HCG27, ARHGAP45, SAP25, TLR8, PPP1R18, IMPDH1, ITGB2, RIN3, PLCB2, LILRA1, FCN1, GRK6, HK3, JAML, CCDC88B, MED25, ARHGAP30, RXRA, CCR3, TGFB1, AKNA, EVI2B, LFNG, TNFRSF1A, IL17RA,
MXD1, THEMIS2, HLA-E, ALPL, MAP3K3, PLBD1, CSK, RAB43, APOBEC3A, AP5B1, PADI4, RGS19, FCGR3A, KLF2, HLA-A, STK40, OXER1, SLC45A4, SH3BP1, TNFRSF1B, CYBA, LITAF, FKBP8, RHOG, FOLR3,
SELL, LIMD2, PHC2, B3GNT8, PRKCD, PREX1, GNB2, IL6R, PIK3CD, NLRC4, ITGAX, SLC25A39, PBX2, MAP3K11, PGLYRP1, LRCH4, ARHGEF1, AQP9, ARHGAP4, STAT6, MEFV, GPBAR1, TYROBP, GCA, MARK2,
CPPED1, DENND3, CD300LB, UNC13D, RASSF2, PTPN6, TYMP, CD37, LYN, HCLS1, DHX34, CHST15, TFEB, WDTC1, NLRP12, RNF166, OGFR, ANKRD13D, PPM1F, CTDSP1, PLPPR2, RAC2, STXBP2, ELF4, RPS6KA1,
EHBP1L1, TXNIP, PXN, PLEKHO2, PRKD2, COTL1, NTNG2, TYK2, PSD4, PRAM1, LST1, CTSS, CLEC7A, SIGLEC9, CNN2, LIMK2, PARP10, STK10, RGL2, RASGRP2, APBB1IP, CSNK1G2, PPP1R9B, SH3BP2, PARVG,
RAB24, SHISA5, PSTPIP1, ARAP3, ZNF865, FAM78A, KCNE3, GYPC, BCL3, CSF2RB, SELPLG, UNC93B1, OR52K3P, STAT5B, SLC6A6, LAPTM5, LGALS9, MBD6, PACS1, ARHGAP25, CYP4F3, GLIPR2, TLE3, TREML2, FBRS,
ITM2B, BST1, CEBPB, PANX2, CCR1, CMTM2, TRIM25, LILRA3, NLRP6, TBC1D10C, CSF2RBP1, CD300LF, TFE3, FES, LPAR2, IQSEC1, UBXN6, TLR6, ADGRE2, TECPR2, NHSL2, SEMA4A, TEPSIN, SLC43A2, SH3BP5L,
UBALD2, WIPF1, TREM1, RNF44, NOD2, LCP1, RNF149, S100A8, CLEC12A, NATD1, TSC22D4, ADGRE1, HCAR3, ABHD17A, SSH2, CD1D, XKR8, MPEG1, MCL1, MX2, TLR9, TBXAS1, TLR4, MYD88, LTB4R
